Organism: Homo sapiens
Source: Enrichr library UK Biobank GWAS v1
Set type: genes mapped to variants associated with a trait
Resource: https://www.ukbiobank.ac.uk/tag/gwas/

Genes (31):
- PXN (paxillin)
- WNT7B (Wnt family member 7B)
- C12orf75 (chromosome 12 open reading frame 75)
- MAP4K5 (mitogen-activated protein kinase kinase kinase kinase 5)
- KDR (kinase insert domain receptor)
- EBF2 (EBF transcription factor 2)
- SFRP2 (secreted frizzled related protein 2)
- PRKAR1B (protein kinase cAMP-dependent type I regulatory subunit beta)
- ANTXR1 (ANTXR cell adhesion molecule 1)
- RHBDL3 (rhomboid like 3)
- MMP14 (matrix metallopeptidase 14)
- ISG20 (interferon stimulated exonuclease gene 20)
- LPIN1 (lipin 1)
- FGFR2 (fibroblast growth factor receptor 2)
- C8orf34 (chromosome 8 open reading frame 34)
- DMRT2 (doublesex and mab-3 related transcription factor 2)
- TMCC2 (transmembrane and coiled-coil domain family 2)
- RAB31 (RAB31, member RAS oncogene family)
- ERG (ETS transcription factor ERG)
- NEDD4 (NEDD4 E3 ubiquitin protein ligase)
- WNT2 (Wnt family member 2)
- TMEM177 (transmembrane protein 177)
- EIF3E (eukaryotic translation initiation factor 3 subunit E)
- CFDP1 (chromatin remodeling protein CFDP1)
- ZBTB40 (zinc finger and BTB domain containing 40)
- EPDR1 (ependymin related 1)
- ATL1 (atlastin GTPase 1)
- DUXA (double homeobox A)
- MAFB (MAF bZIP transcription factor B)
- SRGAP2 (SLIT-ROBO Rho GTPase activating protein 2)
- MAP4K4 (mitogen-activated protein kinase kinase kinase kinase 4)

Set: ICD10 fibroblastic disorders M72
